# male courtship behavior

Organism: Rattus norvegicus
Source: Gene Ontology annotations
Aspect: biological process
Evidence codes: IMP mutant phenotype; ISO sequence orthology

The behavior of a male, for the purpose of attracting a sexual partner. An example of this process is found in Drosophila melanogaster.

Genes annotated directly (2):
- Ar (androgen receptor): involved in, IMP PMID:15178162
- Hexb (hexosaminidase subunit beta): acts upstream of or within, ISO

Identifier: GO:0008049
Synonyms: male courtship behaviour
Parent terms: is a courtship behavior; is a male mating behavior
